# HMBOX1 (homeobox containing 1)

Organism: Homo sapiens
Source: ChEA3 tissue library, innate immunity
Content: genes co-expressed with the factor in samples of this tissue

Co-expressed genes (300):
TIGD1, RP11-252A24.2, POLR2J2, POLR1HASP, GALK2, CCDC66, CCDC144A, NRDE2, CCDC144BP, YES1P1, INSR, LRRC57, WHAMMP3, ZNF37A, B4GALNT2, RP11-504P24.3, WASH5P, STAG3L3, DGKA, OMA1, RP11-124L9.2, CEP152, ZBED6, ANKRD44, RP11-244H3.4,
RP11-484L7.2, RRN3P2, MCTP2, UBR2, KIAA0825, RNPC3, MDM4, RP11-430L17.1, ANKRD36C, DIS3L2, DNM1P46, ZBTB39, ZNF124, MPV17L, CICP27, EIF2S3, TAF8, AC027612.3, POLR3DP1, BIRC6, THOC2, TANGO6, COL6A4P1, SHPRH, RP11-767L7.1,
ERVW-1, TRMT10B, CFAP69, SMG1P3, RP11-63K6.1, ANKLE1, PUS7L, CKMT2, KRABD2, UTRN, ASPA, GPR21, RP11-1023L17.2, RP4-673D20.3, SLC60A2, NFRKB, VDAC2P3, MIS18BP1, CCDC125, AKR1B15, POLR2J3, WTAPP1, ARHGAP15, DNAH1, TAOK3,
PDXDC2P, ZNF814, CENPUP2, SCART1, SRSF11, SMG1P1, RPL5P4, DLEU1, AK3P5, N4BP2L2, RP11-109N23.5, RBPMSLP, CCDC18, PIAS1, TBCK, ZNF429, CA5B, MYCBP2, RP11-551L14.4, KCNJ13, PHKA1P1, BMS1P1, RP11-700F16.2, ZNF808, NT5DC3,
TRAPPC3L, OR2Y1, ZNF7, RPL10AP1, RP11-213G2.5, RDH16, RP11-226E21.4, SZT2, CCDC88C, RPL7AP60, KCNV1, SMG1, CSGALNACT1, KIAA2012, MRE11, RPL23AP30, DTWD1, GNMT, LYST, RPS3AP32, ANKRD36BP2, RP11-609L3.2, MESP2, ADH4, PDCD6IPP2,
REXO1L2P, CTD-2651B20.4, USPL1, SLC27A5, RP11-632K20.7, PRKCB, AC019185.3, DUX4L33, CTC-224D3.1, RPAP2, BX072566.1, AC087392.1, MTRFR, RPL31P9, DDI1, RP11-388E23.3, IQCF5, KRTAP13-6P, RP11-87N24.1, PTGDR2, CES3, ATP5MC1P5, ERICH6B, RP11-347C12.8, ZFC3H1,
CAMK2G, SCAND2P, USF3, COX6CP6, C4orf36, ANAPC5, ZNF280D, CENPC, CRACR2A, ALG11, REDIC1, GOLGA8R, ARHGEF38, RPL30P15, STAG3L2, SNRPEP3, IQANK1, RP11-449H3.3, SUPT7L, RPL23AP18, C4BPB, ASB14, SHC4, CTB-167G5.3, DNHD1,
WHAMMP2, HELB, FAM228B, IL5, LCLAT1, SPDYE2, BNIP3P5, RP11-178C3.6, ABHD18, ZNF839, ZC3H11D, PHC3, ABCC8, CYB5R5, FYB2, FBXO9, H1-7, VTI1A, ZNF345, SPATA6L, DGKD, ZNF519, RP11-481E4.1, ZNF621, RP11-1348G14.7,
COX6B2, POU2F3, OR1AB1P, TSEN2, PRDM5, PTPRB, FAM180A, RPS3AP54, GADL1, KYAT1, ARHGEF6, GFI1, ZNF518A, FLG2, ZNF791, PSG4, SPDYE2B, CTD-2026D20.3, RP1-7G5.5, KMT2C, RP11-132A1.6, ZNF812P, MTRNR2L12, C8orf34, RP11-402K9.1,
MTND2P23, ZNF492, MTO1, AC009517.2, PLA2G10, C12orf60, PGBD2, AC004985.12, CNTRL, RAB44, XRCC2, DIAPH2, LCOR, RP11-46I8.1, LINC02898, CEP192, RP11-823P9.3, CWC22, TUT7, QTGAL, BTF3P9, TMPPE, GOLGA2P5, ZNF2, RP11-308D16.2,
LATS1, IFIT6P, KDM5A, AC007016.3, ATM, RP11-458D21.5, EFCAB12, AC008072.1, ABRAXAS1, EP400P1, FBXO15, RP11-466F5.6, ABO, TAF2, ADAM32, PARGP1, STKLD1, INO80D, VPS13C, MLANA, ZNF655, ANKRD36, ATP8B3, SLC14A2, TMEM14EP,
CATSPER2P1, GNL3L, LPAL2, SLC1A6, WDPCP, SPDYE8, AC073476.1, PIGL, HINT1P1, ABCA9, MYSM1, CYP4F3, ADGB, HAUS5, POLR1G, GTF2IP20, MSH5, FLI1, ANKUB1, TBX19, BCAS3, LA16C-431H6.6, HTN1, CDK12, SIRT5
